microRNA set: GO0006044 n acetylglucosamine metabolic process
Species: Homo sapiens
Database: miEAA, miRWalk GO mature

microRNAs (13):
- hsa-let-7c-5p
- hsa-miR-1-3p
- hsa-miR-106b-5p
- hsa-miR-122-5p
- hsa-miR-124-3p
- hsa-miR-17-5p
- hsa-miR-18a-5p
- hsa-miR-192-5p
- hsa-miR-215-5p
- hsa-miR-26b-5p
- hsa-miR-30b-5p
- hsa-miR-335-5p
- hsa-miR-34a-5p
